# Ctf18 RFC-like complex

Organism: Caenorhabditis elegans
Source: Gene Ontology annotations
Aspect: cellular component
Evidence codes: IBA biological aspect of ancestor; IEA electronic annotation; ISS sequence or structural similarity

A heptameric complex related to replication factor C, which loads the DNA polymerase processivity factor proliferating cell nuclear antigen (PCNA) onto DNA and plays a vital role in chromosome cohesion. In Saccharomyces the subunits are known as Ctf18p, Rfc2p, Rfc3p, Rfc4p, Rfc5p, Dcc1p, and Ctf8p.

Genes annotated directly (2):
- dscc-1 (Sister chromatid cohesion protein DCC1): part of, IEA; IBA
- ctf-8 (Ctf8): part of, IEA; ISS PMID:19846659

Identifier: GO:0031390
Synonyms: Ctf18-RFC; Ctf18-RLC; RFC (Ctf18)
Parent terms: is a nuclear protein-containing complex; part of chromosome
